# regulation of lysosome size

Organism: Homo sapiens
Source: Harmonizome dataset GO Biological Process Annotations 2025
Set type: biological process
Association: gene-biological process associations from curated gene annotations
Measurement: association by literature curation

Genes (9):
BLOC1S1, BLOC1S2, BORCS5, BORCS6, BORCS7, BORCS8, KCNK6, KXD1, SNAPIN

Link: http://amigo.geneontology.org/amigo/term/GO:0062196
